Organism: Homo sapiens
Source: Enrichr library COVID-19 Related Gene Sets 2021
Set type: gene sets from coronavirus studies: infection signatures, host interactors and screen hits
Resource: https://maayanlab.cloud/covid19/

Genes (497):
CANT1, ARHGEF37, PLEC, B4GALT2, GPRIN1, RMDN3, SLX4, RECQL5, YIF1A, NUDCD3, PRR5L, TRIB1, STARD8, GDPD5, SYT5, CBX6, E2F4, PANK4, MMP23B, KLC2, HPCAL1, LIG1, GATAD2A, CCR4, HERPUD1,
RNF157, EHMT1, CLPTM1L, RITA1, TMEM184B, AGPAT3, ASF1B, PAK4, HSPA5, TRMU, SLC38A7, VCP, SPP1, ABL1, ASB6, SBF1, CD247, WFS1, MFN2, TEDC1, SREBF2, BIRC5, FOXM1, ZNF672, SLC33A2,
MCM7, HPS6, DDX54, FASN, KIFC3, ABCA2, RPTOR, ANKRD52, CLSTN3, NCLN, AP3D1, PCNX3, SMYD5, SPHK2, NCAPD2, NOLC1, NACC1, IP6K1, SLC27A4, TECTA, WIPI2, LETM1, WBP2, PLA2G6, GINS3,
HDLBP, CYB561D2, TLN2, GLMP, COQ8B, NCR1, GRWD1, RNF40, ZBTB7A, TBX21, CDC25B, PARS2, PER1, CCDC97, RUNX3, NISCH, PSKH1, MINK1, VDAC1, GAS6, PAQR4, IFT140, CYB5D1, FGFR1, SLC7A5,
SMG5, LSS, GSDMB, CDK16, LLGL2, H1-0, ATP13A2, DGKQ, FADD, GPR161, PPP1R16A, NKIRAS2, GEMIN4, PNMA3, LRRC14, PPARD, CHEK1, ABHD12, LRFN3, PAGR1, PLK3, KRT18, M1AP, GNA12, TPST2,
ZP3, TRIB3, CHST2, FBXL16, CISH, IFRD2, PCNT, CAPN10, CHAF1B, POLR3H, COPS7A, BET1L, TUBB8B, NAPA, DDX23, CALHM2, PAAF1, SACK1F, KLHDC8B, CHTF18, FAM20A, IDH2, LMNB2, ILRUN, RUSF1,
SLC25A19, KLHDC7B, ATP10A, DDB2, CTDP1, MTHFR, CLCN7, DAP, FAAP100, CSGALNACT1, SNAPC4, CRABP2, ADGRG1, ST6GALNAC6, TPRN, ABHD4, TKTL1, NCOA5, MLLT1, MRPL4, NDRG1, RIC8A, DENND1A, MAFK, VRK3,
TXNDC11, IRAK1, SP2, ASB1, IGF1, FAM131B, ALKBH4, TRIM26, EIF4G1, NUMA1, NPDC1, H2BC9, SLC29A3, FEM1A, SPINDOC, VSTM2L, ADAMTS14, TONSL, ENO2, CEP250, JUN, ARMC6, SLC35B1, GALNT14, SPEG,
CSRNP1, ARHGEF39, ABCB8, TAF6, IFI27, BAK1, CCDC71, DGKK, NF2, FAM222B, HDHD3, KEAP1, FAM50B, PDCD1, MKI67, CKAP2L, KIR2DL1, SHC1, HSF1, RAD23B, GALNT10, KNL1, MEOX1, RASSF1, PIM2,
MLXIP, CTIF, KNDC1, FBXO46, TYMS, RPAP1, SNPH, GGA1, SLC22A17, RNASEH2A, ABHD15, GRIK4, DPH2, MAPKAPK2, GLI4, TCF19, SPON2, MAP2K7, ZNF777, NDST1, PTPN23, RXRB, MGAT1, RBM19, IKBKG,
VAC14, ADD1, SMIM1, SLC1A4, SERPINE1, CACNA1I, ARF1, RASA3, DCPS, SPRED2, DHCR24, PSMB11, SRF, PPP6R2, ZC4H2, FGFR4, PHGDH, EIF3B, MYBL2, UBE2O, B4GALNT3, SDHA, AKT2, TUBGCP6, GTPBP1,
CCDC137, SH3BP5L, POLDIP3, PC, SLC35A4, CAPN2, DDA1, RALGDS, CHPF, MYO1D, DPP3, RIMS3, CDT1, SGSM2, ZNF598, ROBO3, IGFBP4, SLC4A3, NR1H2, POLG, HYOU1, MIEF1, FSD1, GYS1, PACSIN1,
MYBPH, SBNO2, CCDC71L, AGAP2, ANKRD55, SLC38A10, LRRC59, PCDH1, STK25, KRT73, DAZAP1, SBK1, SPAG5, SSBP3, DENND2D, DTL, PILRB, CAPN15, AARS2, KRT72, PPDPF, TMC6, TK1, THOP1, EFHD1,
CERS4, TUBA1B, KCTD17, RNF26, L3MBTL2, KIF1C, MCM2, TPX2, LYG1, LRP5, DTX3, DNASE2, DHX38, URB1, TBC1D20, PACS2, RPS6KA4, TUBA1C, SARM1, CDC20, UBQLN4, TTLL12, IPO13, HS6ST1, SH3GL1,
ZNF526, LMNA, PARP1, SLC4A2, CDC6, GIT1, FTSJ1, USP35, SLC35C1, WDR6, YARS1, KIR3DL1, FOXP3, HS1BP3, FURIN, CHMP1A, PTPN7, EDC4, NMT1, SDC1, ZAP70, GTF3C1, CDKN2A, RPN2, CCND3,
NRIP3, IL10RA, USP5, DHX37, ST3GAL2, GALNT6, BNC2, TMEM250, GMPPB, NOP14, PTPRN, ABCA3, HMOX1, MLC1, RASL10A, CDKN1A, MAN2A2, ZNF579, OPRL1, PKMYT1, JUP, SMARCA4, TBL2, NPLOC4, DHRS13,
KPNA6, RAPGEF1, EXOC7, ARRDC2, XRCC3, RAB11FIP3, DNM2, FOXK2, POU5F1B, GPR19, STOML1, RETREG2, KHSRP, PIF1, WDR97, FBH1, ACE, PEX6, NUTM2B, FDXR, HNRNPAB, FSCN1, TPRA1, PFKP, NCAPG2,
KDM5C, WDR81, EIF4A3, HYAL1, FGFRL1, RELA, PRICKLE3, GCN1, CPTP, ZFTRAF1, CABYR, SYTL3, CCNA2, CCNK, RANGAP1, BAP1, RRP36, IL2RB, SLC34A1, MROH6, CCNA1, ZNF74, CARMIL3, CCNF, FANCG,
ABCF1, MON1A, DDX51, MVK, MOGS, LZTR1, PTBP1, CALR, DUSP4, ZNF213, ERBB2, CITED2, ZGPAT, SASH3, PHF19, HTT, PRF1, MCM5, DGCR8, LRRC8A, PWP2, NLRP6, SHMT1, TSPAN14, EDC3,
CLEC16A, STEAP3, TCF3, ZDHHC5, MFAP1, GPKOW, MN1, ECHDC2, GPC1, CACTIN, FZR1, NMUR1, CCND2, PPP6R1, ZC3H18, RASD1, TAB1, H2AX, FBXL19, ULK3, ECH1, H2BC5

Gene list: Top 500 up genes for SARS-CoV-2 middle-stage infection in human female blood from GSE161731
Study: GSE161731
